# vascular endothelial growth factor binding (GO:0038085)

Organism: Homo sapiens
Source: miEAA, GO Annotations indirect mature

microRNAs (96):
- hsa-let-7b-5p
- hsa-miR-1-3p
- hsa-miR-105-5p
- hsa-miR-1233-5p
- hsa-miR-1236-3p
- hsa-miR-124-3p
- hsa-miR-1273h-5p
- hsa-miR-129-5p
- hsa-miR-130a-3p
- hsa-miR-130b-3p
- hsa-miR-139-3p
- hsa-miR-140-5p
- hsa-miR-143-3p
- hsa-miR-146b-5p
- hsa-miR-148a-3p
- hsa-miR-149-3p
- hsa-miR-152-3p
- hsa-miR-15b-5p
- hsa-miR-16-5p
- hsa-miR-17-3p
- hsa-miR-181a-5p
- hsa-miR-1827
- hsa-miR-186-5p
- hsa-miR-1910-3p
- hsa-miR-195-5p
- hsa-miR-199a-3p
- hsa-miR-19b-1-5p
- hsa-miR-200b-3p
- hsa-miR-200c-3p
- hsa-miR-206
- hsa-miR-218-5p
- hsa-miR-224-5p
- hsa-miR-2276-3p
- hsa-miR-24-3p
- hsa-miR-26a-5p
- hsa-miR-26b-5p
- hsa-miR-296-5p
- hsa-miR-298
- hsa-miR-29a-3p
- hsa-miR-29b-3p
- hsa-miR-29c-3p
- hsa-miR-30b-3p
- hsa-miR-30b-5p
- hsa-miR-3153
- hsa-miR-320a-3p
- hsa-miR-335-5p
- hsa-miR-338-3p
- hsa-miR-338-5p
- hsa-miR-34a-5p
- hsa-miR-34c-5p
- hsa-miR-3612
- hsa-miR-3689a-3p
- hsa-miR-3689b-3p
- hsa-miR-3689c
- hsa-miR-455-3p
- hsa-miR-4668-5p
- hsa-miR-4719
- hsa-miR-4728-5p
- hsa-miR-4772-3p
- hsa-miR-4799-5p
- hsa-miR-483-5p
- hsa-miR-544a
- hsa-miR-548aa
- hsa-miR-548ae-3p
- hsa-miR-548ah-3p
- hsa-miR-548aj-3p
- hsa-miR-548am-3p
- hsa-miR-548ap-3p
- hsa-miR-548aq-3p
- hsa-miR-548as-3p
- hsa-miR-548at-3p
- hsa-miR-548ay-3p
- hsa-miR-548j-3p
- hsa-miR-548t-3p
- hsa-miR-548x-3p
- hsa-miR-5582-3p
- hsa-miR-628-5p
- hsa-miR-630
- hsa-miR-650
- hsa-miR-6511a-5p
- hsa-miR-6733-5p
- hsa-miR-6739-5p
- hsa-miR-6746-5p
- hsa-miR-6778-5p
- hsa-miR-6779-5p
- hsa-miR-6780a-5p
- hsa-miR-6785-5p
- hsa-miR-6799-5p
- hsa-miR-6883-5p
- hsa-miR-6885-3p
- hsa-miR-7106-5p
- hsa-miR-767-5p
- hsa-miR-7853-5p
- hsa-miR-8075
- hsa-miR-8485
- hsa-miR-9-5p
